5-Fhdpat
Homo sapiens, DSigDB

Evidence: Therapeutic Target Database

Inhibitor (4):
- ADRA1A (adrenoceptor alpha 1A)
- ADRA1B (adrenoceptor alpha 1B)
- ADRA1D (adrenoceptor alpha 1D)
- HTR1A (5-hydroxytryptamine receptor 1A)

Antagonist (1):
- HTR1A (5-hydroxytryptamine receptor 1A)
